Gene list: SIN3A_MEL cell line_mm9_1 (part 1 of 3)
Species: Mus musculus (genes given as human orthologs)
Database: Harmonizome dataset ENCODE Transcription Factor Binding Site Profiles
Set type: transcription factor binding site profile
Association: gene-transcription factor binding site profile associations by binding of transcription factor near transcription start site of gene in cell line
Measurement: transcription factor DNA-binding by ChIP-seq

Genes (7367):
RNASEK, C2CD2L, KMT2A, SETD3, DROSHA, CCS, SMPD3, ZZEF1, ORAI2, ELK4, HADHB, TLK1, ENGASE, SWAP70, RB1, NDUFA5, WDR1, GSTP1, SLC30A1, ALAS1, EIF2AK2, FZD5, PHKG2, STAT6, HDIP1,
EEFSEC, DDIT4, SRSF9, MDN1, GPALPP1, BCL2L2, ALDH6A1, UBE2L3, YWHAQ, ZFYVE26, EIF3I, CLEC11A, WRN, MECP2, PSMB9, IWS1, HK2, COA5, MAU2, LHPP, DNALI1, ENTR1, SERF1A, RNASEH2A, EIF2B5,
FERRY3, ARHGAP19, ARHGDIB, B4GALNT2, ARRDC2, MAGIX, ALG9, RPN1, C7orf25, HEXD, CMTR2, KIF13B, RALGAPA1, C8orf58, DNAJC21, BRD8, GFUS, DCP1B, AP4B1, EIF2B1, DPH2, PIK3C2B, UMPS, FRS2, CCDC71L,
CRCP, RPL7L1, DORIP1, DCTPP1, ADRA2A, MRPL22, CEP131, SMAD6, SNIP1, FKBP8, DDX11, PPP1R2, PSMD13, CDC42SE2, NUP85, ZNF385A, AASDH, TEF, SOCS7, MEN1, TYW5, RAB10, ZBTB7A, LAMC1, DIMT1,
TOPORS, ATL3, RTF2, OVCA2, MASTL, ZNF148, GPAM, TBKBP1, ZNF646, BMPR2, USP11, LLGL2, RNF20, ZNF260, DCAF6, KCTD6, ARHGAP26, HASPIN, TMOD1, PIKFYVE, ACAD8, WDR18, SLC15A4, TRIM59, NAA80,
AIF1, DHX30, SPINDOC, REV1, ARF5, GTF2F2, RP9, SSR2, SGSH, MED27, CAPZB, TAX1BP3, CDIPT, PTRH2, VKORC1, LACTB, CRAT, SUOX, TBCD, RNH1, NOL7, CCDC86, UGCG, METAP1, GINS2,
FTSJ3, RCL1, ACOT2, RACK1, PWP1, INPPL1, INTS9, SHISA5, NCOA3, SYNJ2BP, TRRAP, SLK, WSB2, RPL18, SLC45A3, SNRNP70, AEN, RPL41, ZBED6, XYLB, CMTM6, ATP6V0E1, IL4I1, UBE2Q1, NFE2L1,
RIC8A, TTYH3, ARID3A, PLP2, DEDD, ASCC1, YIPF3, TULP3, ATP6V1G2, RAB14, FBXO6, MPP2, TNPO2, CUL3, ACBD3, LRRC1, PRCC, LOXL3, RRP36, TMTC3, GGA1, PA2G4, EMSY, DUS1L, CANT1,
MAFK, GIN1, COX16, CNST, EIF1, MAP3K10, STK16, SGO1, EMC1, HTRA2, GDF1, LYSMD3, MTHFD2, UROD, ZNF251, TP53INP2, MIR145, HMGN5, MANBA, CHD6, FDX2, FBXL15, RHEBL1, PATZ1, ZNF281,
CLUH, LTB, ZNHIT1, YTHDF2, ANKRD11, ZBTB33, NKTR, PCM1, ATG16L2, CACYBP, PEA15, TERC, NOXO1, HPS6, GALK2, SPEN, TGS1, C4orf33, BLOC1S5, MCCC2, UCHL5, MANEAL, ABCD4, RBM17, CRLF3,
INTS12, CPSF4, NOL6, LDB1, ATOSB, NDUFAF8, LY96, RRP8, SELENOH, UCP2, MPZL1, YWHAB, GEMIN7, GPATCH2L, MTMR14, ABCA1, CFLAR, SPIN1, TP53BP1, CRELD2, MCCC1, KBTBD7, MAPK14, RNF166, PNRC1,
FAM120AOS, PUS7L, DCAF17, RPF2, DUSP12, C6orf120, LGALS7, RBM42, ABI1, SCAF11, IFT22, HSD17B7, MIPEP, SET, LENG1, ARMH3, UFM1, IFT38, USP8, ISG20L2, FAHD1, BRF1, SLC38A12, VWA8, TTYH2,
APBB1IP, SLC35D1, HNRNPU, USE1, EAF1, EIF2B2, LRRC73, GATAD1, ODAD3, GLE1, NAA40, APOBEC3B, ZFP36L2, WEE1, SLC35A5, PTMS, ZSWIM3, COQ7, ADRM1, FUNDC1, RNF138, ZNF771, SLC2A3, SACK1G, ASXL2,
RAD51, METTL3, IRF2BPL, DNM2, PFN2, NUP188, CD47, DPCD, FAABTP, LZTS2, TPRG1L, NCAPG, MIR21, MOB3C, RRAD, TTC38, UBA7, CCDC88C, COQ10B, RAD50, NUFIP1, INTS4, CCT4, NOP53, OGFR,
HNRNPC, TMEM53, SLC44A2, C6orf47, NUDCD1, MCEE, SUCO, AAGAB, RBM6, PSKH1, RAPGEF6, KLHL20, TGFA, SLC22A8, CTDSPL2, CCDC43, SLC25A51, TAF8, E2F5, HPCAL1, PLAGL2, R3HDM1, CAPN10, ALG2, MBLAC1,
ANKRD42, ABCG4, MBD4, ACLY, MEPCE, BBS12, LARP1, DPH5, SH3BP2, MACROH2A1, TNRC6C, PDIA2, CHSY1, PYM1, DRG2, BYSL, RAB31, NIT1, CAPN7, SAR1A, MEX3C, IMMP1L, WDR27, IRAK4, ACVR2B,
ACAD11, NOLC1, YBX1, TUBA4A, SASS6, ROMO1, DLD, CNOT1, FNBP4, NUP54, IKBIP, MAN1B1, GAB3, DCUN1D1, ERG28, TMEM161B, MOSMO, LRP11, TMEM167A, FN3KRP, BMP1, MPIG6B, POC5, UBTF, JDP2,
TSGA10, ATP1B2, ERV3-1, TMEM97, ADAM10, PEX11A, AFG2A, KAT8, NUP98, KDM4B, MYD88, RMND5A, BCL7C, RRM2, ID2, SELENOS, PRDM4, OXSM, DPY19L1, CAMSAP1, HP1BP3, TDRD3, DIABLO, DNAJC16, DDN,
TP53INP1, CNGA3, MED13L, DHX57, IFT27, HERC2, TRPC2, GAPVD1, ATRAID, BBLN, MITD1, EMILIN2, KIF11, ZNF519, RAB1B, PHTF2, TTC3, FAM219B, ARFIP1, CCDC88B, SETD1A, GLI1, ARMC9, TUBA1A, AASDHPPT,
DEXI, NEK4, RCHY1, BAX, ADPRS, POM121, RTCA, XRN1, DNAJC4, C1orf35, TMBIM4, HSD17B10, STAG2, ARHGEF4, IMP4, MIIP, CNN2, LSM7, ATP2C1, C1R, EEF1B2, HES2, RPTOR, REEP6, C11orf24,
CYBC1, GPHN, XPOT, PET117, C8orf76, CDIP1, ITGA4, AHSA1, NDUFA3, SIAE, CCDC92, SFXN2, ANKIB1, TXNIP, CCDC117, AKIRIN1, LZIC, WDR45, TLE6, SP4, PTPN2, XPNPEP3, DET1, GIPR, KLHDC4,
SYDE2, MPHOSPH10, MRPL18, PDE6D, HADHA, CDKL4, ERH, PEX5, KAT14, SNRPC, ZSCAN21, FZD9, TOMM40L, YPEL3, INVS, CRTAP, ORAI3, EMC3, COX11, TOM1L1, DDX23, ADCK5, TRIM28, CAMTA1, SLC7A5,
DENND4B, POLR1A, NAPA, ZFP36, MAP2K2, NUP88, EFCAB8, WDR75, STK25, NT5M, ZNF598, PIGV, ABHD14A, CMC2, PRIM2, ELP5, SNRPD3, NUP43, ENTPD4, TRIM8, PLIN3, UNC119B, EWSR1, NDUFAF1, NSUN4,
TOP3B, SLC19A2, HMOX1, CCRL2, DRC2, NXN, SLC30A10, BET1, INSR, GRM6, CEP152, UBE2N, ZC3H7A, USF3, FAM199X, HYCC2, GHITM, MIPOL1, RPP21, PHF10, PPP3CB, FUS, RABIF, ATP5MC3, ECPAS,
C19orf25, MRPL20, INTS1, TRMT61B, PALS1, SMG7, TPMT, AK8, GNAI2, PPP1R3F, LRRC27, MLLT11, CHAC1, COG6, BCS1L, ABCC5, SHC1, MCM2, CUL4A, SLC25A15, EIF5B, WDR37, PCMTD2, RBM19, CRKL,
MPHOSPH8, UFL1, THOP1, NCKIPSD, MOSPD3, DTWD1, FBL, HMGN2, SCO2, METTL2A, CALM3, ELP2, AKAP8L, CRYZ, TTC13, FARS2, TPCN1, SPRED2, FERMT3, FAM20B, SMAP2, GEN1, MAP4, SLC2A4, HARS1,
SLC25A19, DCXR, NUDT8, CFAP210, AKAP10, TMEM131L, INTS6, EIF3L, ADSL, GEMIN5, ATRIP, NKRF, GBP7, PTPA, NIPAL3, GNPNAT1, POGZ, CDC25B, NIFK, SLF2, POC1A, NKAPD1, HUWE1, INO80C, DPP8,
SMIM8, SOS2, ARRB1, FUCA1, SMC3, CCDC174, UBTD1, SARNP, LDAH, RB1CC1, PPWD1, LYRM9, REST, CFAP70, LAMTOR1, MAST3, TRIP4, CCDC191, KCNQ1OT1, YME1L1, OMA1, METAP1D, ALKBH2, POMT1, DUSP16,
CDCA8, NANP, ARF1, RNF216, EIPR1, C6orf141, RABGAP1, NIN, CCPG1, UTP20, ARID4B, HECA, FBXL2, SF3A2, MTFR1L, PGS1, VPS11, RECQL, RPS10, BBX, RAB43, SIKE1, SMARCA4, PSMD3, RO60,
PITPNM1, WDR26, TOMM40, CACNB3, NUCB1, IFT20, TMEM192, MANBAL, DGKD, TMUB2, TRAPPC12, MAML1, CCDC61, MAN2B1, LMBR1L, TRIM3, BSDC1, EDC4, AVIL, CEP192, DUSP6, GEMIN4, TNRC6B, NME2, HEATR5B,
TM9SF3, THCYTX, MDH1, SLC2A5, SEC62, SRSF1, TM2D1, ELMOD3, PPIL4, HSPA13, TMC6, SLC25A14, NPLOC4, SCCPDH, C6orf136, OAT, THAP6, RAB39A, MAP4K5, SPOP, STX1A, C16orf86, MFSD8, DARS2, CDR2L,
ERC1, KIF17, HACL2, MYBL1, ASRGL1, OSM, TIMM9, CUEDC2, TBC1D8B, RP2, OXCT1, BZW2, BCL2L11, MRPL49, TUBA8, PSME3, PIMREG, PRORP, GOLPH3L, CDC123, TIPRL, TOM1, IPO13, SMIM19, HSPBP1,
TRERF1, TEX2, WDR59, SNRNP40, MRPL10, ADO, EIF4EBP2, NEK7, SUMO1, CNIH4, SLC4A2, PHLDA3, SLITRK6, TSHZ1, RMI1, VBP1, ELP3, PRCP, UBA5, DYNLT1, ZFYVE19, PFKP, NT5C, CCDC18, STARD3,
SUPT6H, GNL3, POLR1H, RPN2, GEMIN6, SIRAL1, LMNB1, ADCK1, C8orf82, HOOK2, DCAF13, SANBR, RTN4, MAP2K1, CLIP2, CEBPB, TBC1D13, RNF10, IZUMO4, POLH, CTPS2, CHLSN, WDCP, PRRC2C, ENDOV,
AGO2, TCEA1, MLH1, PDE4A, DENND6A, ATP5MC1, PACS1, GOLGA1, TBC1D17, CENPM, ZBTB3, XPNPEP1, TTC12, PHF5A, KDM1A, KDM2B, NOP2, DUSP18, DCAF7, FRYL, CCDC40, GRAMD1A, ISY1, SLU7, IKBKG,
SNORD52, LCA5L, RAB13, EIF3G, HSPD1, ST7L, WDR83, CST3, SENP8, PTRHD1, GALE, NEMF, DAGLB, DPM1, TIMM23, NUP42, TBC1D25, UBIAD1, FAM110A, TSC22D4, OSCP1, MRM1, NBEAL2, UBN1, YPEL1,
OGG1, TAF4, STRIP1, GLS2, FAM107B, ESCO2, B3GALNT2, NUP62, CAMKK1, UBE2O, HMCES, LRRC46, DENND1A, MIRLET7E, DIS3L2, UTP18, SUFU, TRAF3, ING1, ZNF593, APAF1, ZNF592, MORN5, NUDT16, THRA,
ZC3H10, TTLL12, PPP1R1B, NEK2, KLF3, RAD23B, TRNAU1AP, QTGAL, SKIC8, MRPL41, SERHL, CEP68, RAVER1, NUMBL, NR2C2AP, KIF23, APTX, CNOT10, BBS4, EXOC6B, PRDM15, KGD4, ZBED4, NR1D1, SRP68,
SGTB, PIBF1, MOB4, TASP1, DGUOK, ADAM9, SNF8, PMM1, RNF38, NDUFAF7, ATRNL1, FLT3LG, KLF13, RPL9, MIMS1, PRPF4, TM2D2, GTPBP8, MAFA, CELF1, H2AC25, CHTF18, PLEKHF1, ACAA1, ECT2,
CCNO, PHF2, TTC7A, MFAP1, HNRNPH1, PDCD2, LRRC45, RNASEH2B, MLST8, WARS2, FGFR1OP2, CYP20A1, TMEM236, TAF9, NOB1, MRI1, PJA1, PSAT1, SPICE1, NGDN, PACS2, PMVK, CIT, ABCA3, MTX1,
UFD1, OSBP2, SS18, PTK2, VRK1, MED12, DDB1, IDNK, NR4A2, IL3RA, QKI, MBTD1, C9orf78, KIF21B, GRPEL1, CLIC1, BNIP3, INCENP, EEIG1, RNASEH1, KCTD2, SDF2, GANC, POP5, MKKS,
CHTF8, PSME4, METAP2, KIF16B, BMI1, GSTA4, CYB5R3, DAPP1, ATXN10, TMEM79, MRPL9, PSRC1, TIMM8A, ATAD5, MMGT1, JMJD8, LEMD2, HNRNPLL, MEIG1, VKORC1L1, TMX2, PTPRA, GPSM1, GTPBP2, UBAC2,
EGR2, PTPN1, PUM2, CNNM2, PCNX1, VMA21, GCDH, TRIM26, ZNHIT6, LRRC75A, TBC1D24, IFT74, SFT2D3, TWF1, PRDX6, CDK13, FOXM1, MCRS1, PLXNA3, BORA, BCAP31, DLGAP5, SFT2D1, WSB1, PLEKHA2,
RPL14, LYSET, ACSL4, STIMATE, DDX42, PARP11, TATDN2, ZCCHC17, ATG4A, BLZF1, MED19, MRPL30, CLHC1, MTX3, PRODH, CACNG2, PARL, PPIP5K2, DYNC1LI1, ZFHX2, METTL26, DIPK2A, YTHDF3, RAD51AP1, SUMF2,
THNSL1, SYF2, SPRED1, ZMIZ2, YIF1A, DYNLT3, STC2, MEIS2, SSX2IP, RPA1, IRAK1, FIS1, DDX46, CLN8, VPS33A, MRPS25, CREG1, RSPH1, COPS7B, EFCAB14, CTDSP1, VTN, RBM28, MDP1, TBC1D1,
SPHK1, ZNF605, ENPP4, PACSIN2, STX4, NFS1, NDST2, NAPG, PIP4K2B, SEPTIN2, PGAP3, VPS9D1, NR3C2, MRPL38, GPT2, TRAPPC4, ZNF692, IDH3A, COPS4, ATP13A1, ARMC8, PTTG1, DLL4, GATAD2A, ASB13,
PSMA7, TMEM185B, NARF, HELZ, RFX2, EIF5A, ATXN7L3, ZC3H18, VEZF1, ANAPC11, TMEM222, XRCC3, DNAI1, GFOD1, NOP10, ERO1A, PBXIP1, MEGF9, PHETA1, VCPKMT, MOB1A, CAD, WBP4, PPP4R3A, TULP4,
UBE2C, EPG5, SYPL1, SLC25A53, DNAJC2, RNPEPL1, COA7, NAA25, EZH1, RNF8, DFFB, GGCX, PMS1, TRMT6, SLC35E4, RELL1, TMEM179B, KLHL18, MRPL28, ARL8B, CCDC71, BORCS6, TNF, ATL1, SELENOI,
ALG11, ANGPTL6, PRPF40B, TARBP2, HIP1R, USP34, XPA, C2orf68, EDEM2, DOLK, IQCK, FITM2, L2HGDH, N4BP1, CRTC2, C19orf38, LMNB2, SLC26A6, PRPF18, CREB1, TSLIG2, NCK1, ZYG11B, PTGES3, IL27RA,
IRF9, HIPK1, ATP7A, ADM2, BATF, PRDX3, STX12, DEK, ANKRD52, RPL38, PPRC1, NCAPD3, P2RY1, OGDH, CYFIP2, DBNDD2, ZSCAN20, MTERF3, ASTE1, INPP5B, ZNF672, APPBP2, SRP14, FOS, PIM3,
SH3KBP1, TAF12, PRRG1, SNAI1, FANCD2, CHCHD3, ATXN7L1, ACSL3, MPZ, ZNF341, NF1, GFPT2, CAPRIN1, MRPL11, ARHGAP11A, ISYNA1, DPAGT1, PPP2R5B, ACTR10, TGM2, GALNT6, RPL27, SAXO2, SPC24, TFCP2,
MBOAT1, HSPA4L, CLPTM1L, SETDB2, RMP64, CBX1, SYNRG, QSOX1, CILK1, FOXK1, DNMT3A, INO80B, MPI, OAS3, ENDOG, TMOD3, XYLT1, B3GALT6, MYL6, TBC1D2B, HIC2, TBC1D5, GNB1, USO1, TRIP13,
NAA10, PRADC1, TMEM147, PAXBP1, CTDSPL, EHD3, SMIM5, RING1, SCAMP2, TSNAXIP1, CDK5RAP3, SMU1, TRIM21, TMEM203, CASP8, EPM2AIP1, SPTY2D1, MAPK9, RHNO1, RNF34, OGT, FBXL6, MOCOS, DGKE, UBR5,
BCL2L12, TLE1, AMZ2, OXLD1, DTL, SURF2, ZSWIM1, HSP90AA1, SURF6, SLC35A2, YKT6, DLAT, CDKN2C, ARHGAP39, ZNF691, THAP2, NSMCE4A, SLC25A36, GLRX2, ARIH2, ZNF275, OAZ1, DPH6, RELCH, PELP1,
RXRB, GALNT1, SLC27A4, MRPL51, WDR81, CEP350, KCTD3, KPNA3, MED15, CFL2, MOGS, RANBP6, ZNF703, DNAJC18, CSE1L, DHX29, OTUD4, PSMF1, FAM219A, CD24, KDELR3, TTLL4, RUVBL1, FGF19, RMDN3,
ANLN, SZT2, ZDHHC5, TBL1XR1, SIX5, HES6, UXT, TRIM62, ANKZF1, MCM10, ROPN1L, SQLE, TFG, SNTG1, RNF11, PGD, COG1, DNTTIP2, ZFYVE1, DMTF1, C1GALT1C1, VEGFB, CUX1, CHCHD2, C5orf52,
SKA1, KLHL15, COIL, ESPL1, CEBPD, MARCKSL1, RPL24, EPS15L1, CSTF2, PUM3, SFR1, MAP4K3, GANAB, GRSF1, RAD51B, PSMD12, ZNF410, CBS, CD274, ADGRG7, SGMS1, WASHC5, RNF25, HLA-A, EXOSC7,
BCAS3, ZYX, DHDDS, SLC22A4, ARHGAP30, MTERF4, BLTP3A, HAUS7, EFCAB11, LY6G5B, NFIC, UBALD1, UBB, JUND, UBXN1, WDHD1, HOMEZ, UBE2A, CHCHD1, SCAP, SKA3, ZDHHC17, TBC1D15, NCAPG2, RER1,
PKD1, ZNF267, DYNC2I2, SLC66A2, UQCC4, MEF2D, TNFRSF1A, POFUT1, NDUFAF4, APEX1, MIR219A1, CLK2, NSFL1C, AMBRA1, ABRAXAS1, PPP6R1, QTRT2, EFCAB7, TAF1B, PLAA, GMEB1, CDH24, ZNF142, RNF145, SFXN1,
UXS1, CGAS, ATP2A3, CD99L2, NAT9, CHORDC1, CPT1A, CHST15, MED11, ZNHIT3, PROCA1, PSMA3, ZBTB7B, MTHFR, SNRPE, SNRPA, PFDN6, L3MBTL2, TUBGCP4, TCN2, PPP1R12A, ICMT, SLC12A2, TEX261, VAV2,
SPATA24, DNAAF1, TRAPPC9, C4orf36, TMEM232, DHRS13, C2orf81, VPS45, HADH, RECQL4, PELO, FBXO31, NCLN, SIK2, ART4, ATP10D, RBSN, ISG15, TTF1, DCAF10, NATD1, NDUFB3, KARS1, SCRT1, GCC2,
ENOPH1, BPNT1, RPS6KA5, LTO1, WDR31, PYCR1, MXD4, AARSD1, CPEB4, CARM1, SRBD1, TMED9, PGM3, MMACHC, EMG1, SREK1IP1, ACBD4, PCGF2, DAP, TMEM59, PGM2L1, LCMT1, FAM193A, DOCK11, JUNB,
TPP1, PDCD5, PARP1, ANXA7, FAAP24, TCF4, SYNE3, SIPA1L1, MARS2, TOR3A, AP1S2, ZMYM5, TTL, RNF115, PARP14, STK36, PAFAH1B3, NTAN1, REXO4, RTCB, CETN2, PIK3R5, TIFA, FKBP11, C5orf22,
SLMAP, VDAC1, CDK12, BICRAL, ABCB7, CASP8AP2, MSH6, FIG4, TWNK, RNF130, PPIL2, ADSS1, GNS, USP27X, CCT8, ZC3H15, ASB15, LAMTOR2, SLTM, ETFBKMT, SLC25A39, NOP9, FBXL12, AATF, PABPC1,
MLLT1, SLC35C1, ALLC, MTMR2, SHMT1, CIDEB, RAD51D, PBK, GTF2H3, ALDH9A1, PLEKHG3, DELE1, ANXA11, IVNS1ABP, XRCC1, COPS3, RASSF3, NKIRAS2, CAVIN4, POU2F1, INO80, PTGR3, NENF, DYNC1H1, PDHA1,
FHIP2A, ATP2B1, ZNF207, PPP2R5C, CHAF1B, CPD, SRRD, HRAS, PIF1, DHX15, STRN, SRSF7, UQCRB, C11orf71, OTUD7B, PNO1, TMEM198, POP7, TSPAN32, GPR3, CDK6, TIMM44, SPIRE2, PSME1, STK26,
NR6A1, CCNB2, PPFIA4, KIF18A, SUPT16H, SNRPD1, ARRDC3, HCCS, OSBPL9, AGO1, MIR22HG, HOMER3, EPB41, SDHA, PTGER3, COMT, HSPBAP1, TRMT2A, N4BP2L2, HTATSF1, PIP5K1C, SERPINI1, PPP1R9B, SAT1, SIK1,
TLE3, GLRA2, LPCAT3, ACSS1, TRIM5, DDX51, POLA2, WARS1, ZNF652, MRPS22, DNAL4, EXOC8, TUFM, BPTF, ALDH4A1, TSPAN31, ERCC2, ITPA, PRKAB1, HNRNPH3, FOXP4, BBOF1, PBDC1, MAP2K6, EHBP1L1,
SLC25A22, PRKCE, TUBGCP6, CCDC142, IBTK, ABCA7, ARID5A, LRP10, LSM1, BIRC5, PTPN13, TGFBRAP1, CEP95, PNN, PTGES3L, CEP20, CDKL1, MAPK8, SNAP47, LRRC8A, NDUFV3, NABP2, ARL15, CHCHD4, SPAG9,
ATP6AP2, PRELID1, ACOT9, PHF21B, AIRIM, GM2A, PBRM1, KATNA1, MRPL37, RFNG, PRPF39, RIOK2, ATP6V1C1, CDC42EP3, STMN1, EIF3K, ASCC2, TTC1, ASB6, SNUPN, TNPO1, SNX9, INPP5F, SNW1, PCMT1,
SPOPL, ERCC8, ME1, MYB, CHTOP, OSTC, SH3BGRL3, CCM2, PHF8, TOR1B, GMDS, ORMDL2, ZSWIM6, ABCF3, MCRIP2, STAMBP, SUMF1, USP39, BTG1, ATP8A1, SHMT2, HDGF, NAA38, SLC16A1, MARCHF6,
WDR36, P2RX1, DBR1, CDC20, PKN2, LIAT1, DNAH1, MIR499A, SPSB2, MXD1, SNAPC4, ANKRD46, YPEL2, FAM53C, SNX18, CDC5L, GPKOW, NCDN, EXT1, TPT1, MIR30A, ZNF449, HSPH1, CCDC137, TNIP2,
IMPA2, PIGX, CDK2AP2, BHLHE40, CDCA2, FAM241A, SMAD5, RAD9B, SEC22B, SRPK1, TSC22D3, LANCL1, PSMD4, MRPL2, TAF6L, GCSH, RCOR2, ULK4, ACTR8, GPT, CDC50A, SLX4IP, RFTN1, SLC10A3, HNRNPF,
ASPSCR1, OS9, PAXX, RTN3, MIEF2, FHIP1B, NINL, TARDBP, NPC1, CDNF, SUCLA2, SLC38A7, TRPV2, PTPN12, MIR5100, ITGA5, IFNAR2, GUCD1, NFKBIE, PITPNB, C5orf15, MARCHF8, HDAC5, ATP8B2, TEP1,
SMARCC1, TWSG1, SLC61A1, ARAF, METTL16, CEP76, SLC16A13, TUT7, NBR1, UVRAG, TOB1, SMAD7, RPL15, RHOQ, ARL3, CETN3, GRINA, AFG2B, ORC4, POLR3F, PRPF40A, ARL5B, SPAG7, LENG9, DDHD1,
MAML3, TEFM, AIMP2, MRPS10, DHRS7, INKA1, PHGDH, C6orf118, STK24, CENPI, SRF, CDC37, SSH2, AKAP9, USP14, PPP6C, NIBAN2, PSMB2, SLC25A28, USP32, TDRD5, ALG5, FOXRED1, PPP1R16A, ANG,
KDM2A, BICD2, EIF4G3, KANSL1, CDKN2AIP, PRXL2A, FAM120C, DCAKD, UBE2T, COQ8A, GALK1, DTYMK, EHD1, DNMT3B, VAMP2, OTUD1, SAMD8, CNPY3, PTPRCAP, UBL5, SCAND1, ACVR1B, ETFA, HAAO, DGAT1,
ANTXR2, RABGEF1, ERLIN2, WWP1, CEACAM1, SEL1L, SOX12, IER3, HAX1, PPM1E, RPRD2, SHOC2, PLEKHM2, ATP11C, STK35, TRIM37, ZMAT2, PPTC7, SLC38A2, DNAJB9, RAB24, HEATR1, E4F1, COX10, ULK1,
DDX10, CDKL3, STAM2, ZFAT, STOM, TMEM177, RIPK3, RNF40, PDXK, RAD17, EFEMP2, P4HA2, CCNI, ACTN3, CAPN1, SNORD4A, PDE12, OXA1L, ZNF146, INTS11, TOP1MT, AP1AR, DSN1, ST13, ACTR1B,
RSRC1, PRKAB2, SUV39H2, MARF1, PPIB, MBD2, GIT1, TFAP4, KIF20A, PDCD7, MAD2L2, PLXND1, MED20, MIER3, MNT, SLC25A1, SKIC3, ANKRD37, STK4, CACFD1, SSU72, NPTN, RBBP6, GCAT, TFB2M,
NUP58, NXT1, FBXO11, XAB2, CCNE2, PIGT, PCNP, STXBP1, TMEM217, OSER1, ZNF623, HLTF, BRD4, MAP1S, GSS, HELB, POLI, MEF2A, COLGALT1, CKAP2, ABCB8, NELFA, LOC101928991, HIF1AN, GOSR2,
RNF114, ITGB7, B4GALT1, MIR330, MLXIP, MPZL2, METTL1, PLCL2, TMBIM6, PRRC2A, ELOC, SNORD61, MBTPS2, MRNIP, DDT, SYVN1, SMOX, DOCK4, GTF2H5, DR1, CCDC6, MRPL19, ABHD12, MYO1D, RHBDD2,
PANK1, PSMB3, ATG2A, ACADS, YRDC, ESRRA, ZFP62, MFAP3, DNAJA4, IFT172, TAB3, SSBP3, ATF3, OTUD5, DIAPH1, SLC49A4, PPP2R2D, TRIOBP, RFX5, ARHGAP25, SSBP4, DONSON, DEPDC1B, PPP1R7, TGIF2,
BLOC1S6, CCDC47, C2CD5, DDX31, THYN1, DNAJC14, IDI1, GTF2H2, RAB20, USP36, PRKCA, OAF, PSME2, DMAC2, CHMP6, TTC21A, SLC35B1, SERTAD2, NIP7, LOC100505767, KAT7, FKBP15, COQ10A, ARHGDIA, EIF1B,
TRMT1, CKAP2L, TEX19, FTO, DAP3, MARCHF7, ADAT3, CCNDBP1, BIVM, PYROXD2, SF1, SART3, SCFD2, SLC38A9, CACUL1, NAA35, SKP2, ZDHHC18, TOMM34, RIT1, NHLRC3, CABIN1, SMDT1, CCDC59, BAG6,
AUP1, ZHX1, RASA2, NMD3, ATP5MJ, PXYLP1, ZNRD2, XTBD1, MEGF8, RAP1GDS1, RAB11FIP2, CHCHD7, DLG1, CTNNBL1, LMNTD2, MCFD2, CBX4, INSIG1, KANSL3, MORF4L1, MUL1, CRY2, POLR2D, SCYL3, THOC2,
BBS5, CKS1B, STX5, ARMC7, ODF2, ZNF513, AP5Z1, KIFBP, THEM6, TPR, POLR1G, RRP7A, SPPL2B, NRTN, AMD1, REM2, NPEPL1, CEP70, AMDHD2, ARFGAP1, MVK, RNASE4, PHF7, LRP8, SLC39A14,
NUP50, PDAP1, ALG1, BSG, COMMD8, ARF3, IGFBP4, MSH3, ZBTB42, CXCR4, RBM10, INAFM1, NVL, LSS, DDX19A, MAPK1, ADCY6, PPP1R15B, MMADHC, SELENOO, PRR14L, ARHGAP1, DNAJA2, PIGZ, RAB2B,
ZNHIT2, CHPF, CAMLG, CDK5R1, TENT2, DRC8, TOP3A, MTSS1, RSL1D1, IL9R, PABPC4, RPA2, RIPK1, WDR6, PSPH, CUEDC1, PBX2, NEURL2, UBN2, PLA2G15, PPARA, MED4, LIMD1, ZGPAT, POLR1HASP,
ARL13B, C2CD2, MAP2K3, EIF2S3, HROB, FIMP1, HSF1, C21orf91, YWHAE, PHLDA2, PINX1, SOCS4, ADAM17, DOHH, KHSRP, PTCH1, ZBTB9, FYB1, NEDD8, PLEKHA4, FBXL17, CCDC77, CCNG2, UBE4B, POLRMT,
KLC4, EXOSC9, LEMD3, RRN3, MRPS26, ATRX, WDR93, AGPS, PARM1, GCC1, MRPL33, SUB1, BNIP1, MRPL15, CYB5R1, CGGBP1, RSPRY1, TMEM127, DNASE2, UBL4A, AKNA, HIBADH, METRN, PIGQ, ATF6B,
HIGD2A, FGF11, ARMCX3, UBXN7, TMEM70, UBE2D3, CWF19L2, MRPS7, C22orf23, CRISP2, HAGH, ABHD10, NEIL1, UBXN11, RABGGTA, DBF4, RDH11, TCEAL9, DPM2, EPC1, ACTG1, PKD1L3, SIRT1, SLC37A1, MICAL3,
TADA2A, TMEM87B, TTC9C, MRPS9, C14orf119, SLC25A32, CYSRT1, RAB3IP, ARMCX5, DNAL1, NRROS, TCTA, EPRS1, DHX33, ENPP5, PIGN, RNF141, STX6, VPS18, PIP4K2C, PHYKPL, NUP93, MSH2, MOCS3, PFKM,
MRS2, LSM2, WIZ, PCYT2, KRTCAP2, TOMM7, TAP2, MARCHF2, MYCBP, DYNC1I2, RPL39, SCARNA17, SH3PXD2B, PAPOLA, CRIP1, QRICH1, DEDD2, TOP2A, PIK3C3, OSTM1, CELF6, SMG6, CAPNS1, MPRIP, LRPAP1,
PRKCSH, ZNF473, TNNC1, FXN, PNPLA8, TMX1, UBE2G1, SYP, FASN, HARBI1, PPM1A, HINFP, RBM43, ZFP36L1, E2F4, ANKRD40, PKIG, SOCS3, POT1, NICN1, BRPF3, SPNS3, BBIP1, CIAPIN1, CDCA7L,
PFDN2, ODAD4, LFNG, ELAC2, NUBP2, ATP5ME, TICRR, SYNGR2, NUMA1, SNX3, ZNF408, TENT5A, SWI5, PXMP2, TMEM253, CRIP2, ZKSCAN1, CERS2, SUGP2, TSSK6, DNAJC5, TP53RK, ITSN1, ERAP1, RAD54L2,
OTULIN, MSMO1, CRBN, VAC14, BTAF1, MITF, GNA15, ENPP1, TXNDC17, KCTD20, EDRF1, NT5DC3, CENPC, CIC, LDLRAD4, BIN2, CLK4, ATAT1, DMWD, SYN1, NUDT2, POLR1F, OSBPL11, CENPO, ALKBH6,
BRPF1, KDM5C, TOP2B, DLX1, LGALS9, BPGM, CPLANE1, MPLKIP, KLHL9, RFC5, TAOK3, CTSB, MBOAT7, MIR99B, PARP2, PIH1D2, RARS1, DEGS1, P4HA1, SPATS2, CHD1L, VPREB1, EFNA4, ATP6V0D1, CITED2,
INAVA, TXNDC12, SMCR8, DCAF5, UBFD1, PTRH1, TSKU, CAMTA2, PTCD1, SNAPC2, PAFAH1B2, FNBP1, SEC61B, CSTF3, MTMR1, MFN2, MTERF2, PAIP2B, GARS1, XAF1, BOLA2, SDE2, COMMD5, ZNF496, STAT5A
